Organism: Homo sapiens
Source: ChEA3, ENCODE ChIP-seq library
Content: genes bound by the factor in one ENCODE ChIP-seq experiment

Putative targets (1855):
PYCR3, RNU12, DELE1, ZCCHC7, JTB, XRCC1, TFIP11, TRIP6, TWSG1, TRIM62, FNIP2, EPB41L2, IL18, SELPLG, GATA2, DDX27, NUP62, EMP2, TXNDC2, FKBP4, ENTREP3, PECR, CC2D1A, MCUB, KPNA3,
ATOX1, NOTCH2NLA, ZNF493, MATCAP2, MRPL11, RHOC, NUP107, FOXRED1, ZNF225, ZNF628, ZCCHC9, RNF130, NCEH1, TP53RK, NOL11, EPOR, ZNF230, TMEM158, BORCS8-MEF2B, SLAMF6, NECAP2, ARFGAP1, GUSBP4, SUPT5H, ASPH,
RECQL4, CAT, EIF3D, ZBTB3, NUDT16L2P, FAM13A, ZNF277, CD82, ARFIP2, RFT1, CCDC12, PACC1, ZNF530, DENR, CIMAP1C, RASGEF1B, SKIC8, FTO, GATC, TMC7, SPG21, ULK1, DRG1, ABHD14A-ACY1, CASP3,
YEATS2, RAD51, WDR83OS, MFN1, RASGRP4, CCDC138, MUL1, TYW1, SMYD3, RNU4ATAC, DOK4, WDR45, UBE3B, MSH6, JAK2, ZPR1, PCCA, DHODH, BROX, EML4, RNF126, LRGUK, EFHC2, MOK, TNFRSF21,
PDP2, SLC12A7, BAG1, KCNJ11, GPATCH4, PNPO, PYCR1, GGT7, ZEB2-AS1, MPI, SLC45A4, TMEM65, DXO, KRT10, UBE3D, TMED7, VCPKMT, TMEM25, KHDRBS1, ZBTB11, PHF11, SGSM1, GALNT6, CD40, PAQR8,
PRPF6, ZNF781, MYO18B, RNF166, GTF2H2C_2, ANKRD31, CCDC71, CNOT6, SLC38A7, ORC6, METTL14, CTSH, SIRT4, KIAA1191, GNPTG, HNRNPC, SNRPD2, IDH3B, IRF3, BCKDHB, CYB561A3, PIH1D1, ATP5MC1, POLL, COL4A5,
EEF1B2, H4C2, MXI1, SUN1, CIAO1, HPRT1, UBE2O, KLHL32, RPL35, NCSTN, RPN2, POLD1, ROR2, VAV1, HMGN1, RMND5A, HAND2, EFNA4, KATNAL1, PDS5A, DNAJC9, TNS2, FAM43A, B9D2, POLR2J,
CALB1, TOP2A, FHIP2A, HSPE1-MOB4, MRPL44, GMPR2, DDX39A, PLXNB2, PRPF18, GPALPP1, UBL5, DOK1, ARMC1, EEF1AKMT2, DCTN3, NOL3, ZNF354B, CSNK1G1, STAG3L2, TMEM102, WDFY2, DTL, CCDC28A, ARHGEF18, BAK1,
SAMD10, SECISBP2L, RBM14-RBM4, H4C8, COQ5, ADA, ZCCHC4, ZBTB35, TMF1, CNIH4, ATG4C, TXNRD1, MIR4521, MIR3939, TACO1, GOLGA5, CCND2, ZNF395, EIF3G, GRIPAP1, NUDT16, LMNA, SEPTIN7P2, RALGAPA1, APEX1,
CLASP1, COPS7B, ATP13A2, HYCC2, OSBP, FGFR3, HSD17B7, SBNO2, COPE, STOML2, NAPA, RGS5, HDAC1, DNTTIP1, GTF2H3, SERP1, ATN1, POLG2, ZNF594, ZNF35, USP39, CLCN5, DCTN1, PSME3IP1, BCO2,
ECH1, CNEP1R1, CCM2, NTAQ1, PAIP2B, ATP6V0B, POC1A, ZNF878, EFNA1, RAB5C, KIAA0753, GLRX5, STRBP, SWI5, G6PC3, NDUFV3, NDEL1, DOCK8, MIR4453, SMG5, EME1, NSUN5, FARSB, PLAAT3, SLC6A9,
SMURF2, THYN1, ZNF18, CCDC180, GSTT1, RBM14, MAP3K7, ZNF707, ZBED8L, FNBP4, CLIC2, ZNF337, TMEM141, RTN4IP1, MAP4K3, PABIR2, CEP76, IGF1, ALDOA, LLGL2, RBL1, GORAB, STRAP, SNAPC3, TIPIN,
ARHGEF26-AS1, ERH, IBA57, DOP1A, MYCBP2, STK38, SENP2, ZNF573, MELTF, ITGB3BP, CTNNB1, ACTG1, SAP30L-AS1, CCDC51, RPS26, SH2D2A, KRABD3, PDCD5, ARV1, COMMD4, SPPL2B, CD164, RNF207, TXNDC17, CNTROB,
MTMR6, PSMD9, HPS1, MOCS2, WDR70, SCARB1, STRADB, BMPR2, CLUHP3, ARL6IP5, PTER, EIF3E, TCEAL8, MLF1, KLHDC10, ACTN2, TMEM131, MCRIP2, YBEY, VMA12, SNAR-C3, ATP2A3, MVD, MRPL9, USP19,
NRN1L, PSEN2, TOR1B, USP8, VPS26C, ZNF215, ATP5IF1, CDS2, NT5C3A, VGF, STN1, MED23, LARS2, TAF2, RALGPS2, SAMD8, MYLK-AS1, C1QL4, SUPV3L1, EPG5, MIR4492, PURPL, KTN1-AS1, ACAP2, BRF2,
PPIB, LTO1, MOSPD1, PBRM1, WASHC3, HAX1, HCCS, ENPP3, PRKCD, NARS2, CCDC40, ZSWIM6, GRAP2, SLC36A1, RPRD1A, WASHC2A, FPGS, SLC26A2, MED15, NECAB3, NSUN3, ATP6V1G1, FCF1, ANKRD10, MMUT,
H3P6, RSL1D1, H6PD, TOP1MT, CTBP2, ZNF669, GPRASP3, XPC, HMGB3, CUL9, ZNF431, MERTK, NUB1, RNF115, ZNF275, FAM89A, ATP5PO, TRPA1, ZNG1E, AEN, TIMM44, ZNF559-ZNF177, CAMK1, NRF1, EDEM2,
ARL1, ESR2, SEMA3C, DYNC2I1, CDKL3, AMFR, PLSCR3, SDHAP2, SFMBT1, NIP7, ZNF182, HACD1, NSMCE1, PRKAB2, KLHL18, RHBDD2, ALDH4A1, INPP5E, FCHSD1, CCDC152, SEC22B, NDUFB10, H3C13, METTL3, STARD9,
BTBD2, EXO5, EXOSC1, PELI2, ZNF138, DEF6, BRCC3, UNC93B1, PYGO2, MRTO4, CDC42EP1, RNF141, RNF8, GNL3, WDR53, COPZ1, P4HTM, PDIA5, MIR4767, SLC29A1, HSD17B10, KIF3C, MED6, IRAK1, ZNF83,
RHEBL1, CYB5B, MACROD1, DNASE2, GTPBP4, SSH2, AHCYL1, VPS53, CENPO, IFRD1, ENTPD3, PARP16, ACBD6, WDHD1, PYGB, UQCRQ, ZNF433, SAR1B, MCM3, ICAM4, HELZ2, SNHG5, FADS3, FBXL9P, H3C2,
TMEM14A, ZNF582, RAB7A, ZNF546, BCL7A, ZNF266, RTBDN, TRIAP1, CORO1B, CDK5RAP2, LIPG, PPM1E, CAHM, DGCR6L, MRPL48, DHX58, ATG14, SDHB, NFKBIZ, H1-2, SMG6, CAND2, RPS6KA4, SUFU, ZNF677,
SH3BP2, TELO2, SARNP, SLC25A11, TBX19, GATA1, DUSP23, GRPEL2, ENDOG, SIL1, PRECSIT, HES6, CDC42EP2, SMYD4, SPIN2B, IQCC, RPL39L, PSD4, SMARCD1, ATMIN, MID1IP1, NDUFB3, RPL13, SYNGAP1, FBXL2,
ZNF417, ZNF804B, LRRC8C, DGCR6, HPCAL4, STXBP1, TONSL, SYS1-DBNDD2, RFXAP, ATP1A1-AS1, KRT19, LPCAT2, ITPR3, IRF9, SCAMP3, GTF3A, RAB3B, TIFA, COMMD9, LPCAT3, TMEM131L, SMIM26, SP110, ZBTB33, ELOVL7,
BAIAP2L1, RAB6B, PCGF5, ARF3, LINC00221, SELENOW, ERICH6, STK4, HNRNPA3, FAHD2A, ZSWIM7, PTK2B, FRMD8, ZNHIT2, MTIF2, ADRB2, PARP11, GLUD2, NBPF3, ZNF767P, PDGFB, ATXN7, MED28, ZNF708, ATP6V0A2,
SLC39A3, USP3, TUBA1C, TEX9, POU4F1, NUDT22, CTNS, PGAM1, UBA6, H2BC18, NTHL1, MRE11, SLU7, PSMA7, BMS1P4, ANKEF1, WASHC2C, TEX264, PSMD6, NT5C3B, POMT1, NCBP2, IKBKG, AMOTL1, ZNF512,
SOAT1, ENOX2, FBXO33, STIMATE, TKT, SNX17, ARMC7, ZNF264, N4BP3, PIK3CD, ATP5F1E, BCKDK, FIGNL1, ATL3, HS2ST1, LSM14A, ALG12, ENOSF1, TBC1D31, SAMD9, ZNF557, ZFP36L2, RSRC2, AURKAIP1, SERHL,
TFDP2, BBS10, RCC2, CANT1, ASB13, TCP11L2, LRRC37BP1, LINC00052, NUCB2, MAGEB2, ACADVL, PPP6R2, WDR35, LRWD1, OSTC, OSR2, GPATCH11, SPSB2, UBE2V1, PFKFB3, APLNR, PLCXD1, XPO7, GANAB, HEBP2,
SIRT2, AP3S1, EIF3M, ESCO2, MBOAT7, FRS2, YIF1B, GTF2H2C, FECH, SNX5, RARA, CSAG1, ZNF620, CCT6A2P, ACBD7, FIG4, PRELID3A, CPSF7, SF3B3, TTC14, COMMD1, LRPPRC, HOXB6, TARDBP, MIGA1,
FAM185A, LMTK2, CREBL2, USP21, RRS1, HNRNPM, RABGEF1, RNF170, DCAF10, TADA2B, RPL26, ACOT13, ORMDL1, RRP7A, PSMC4, ICMT, TMLHE, IQCB1, MRPL27, CCT6A, GHDC, PTPN23, VBP1, DIMT1, TMEM86A,
ABCA17P, MRPL41, VKORC1L1, PNPT1, UTP25, IER3IP1, ALDH1B1, SLC25A44, THAP7, DPH7, CCNI, EHD1, AQP1, NIPA2, COQ10B, CHAF1B, MLKL, DPP7, S100A13, MICALL1, LCP2, ALDH18A1, ATP5F1D, YLPM1, PLCG2,
RAD54B, UBOX5, TTLL6, HOXB4, NUP88, HMGCR, PRORSD1P, POLR2G, LSM7, PICK1, DNAL1, BAGE3, ZNF317, KLHL11, MAML1, TBCC, KAT8, TUBE1, EIF2B1, TMEM169, FXYD5, CDH24, U2AF1, ZNF408, WDR18,
SPAG8, ALG3, TBX1, IFITM1, IL20RB, PRDM1, CEP19, MANSC1, ZNF600, GPR160, SSR2, EEF1A2, ANKRD13C, DMAP1, AASDH, TEF, FKBPL, BIRC3, DHDH, RASA1, ITGB7, MIEN1, CXCL2, MIR1281, ZSCAN9,
ZNF586, SNHG11, CETN3, ZNF525, MCU, GGA2, CIAO2B, CSTF3, ARHGAP4, ZMIZ1, PAGE5, CEBPD, PCYT1A, KBTBD8, P4HA3, ZNF45, C1D, PCDH10, LMOD1, MRPS14, LRBA, EIF5A2, ZNF501, RARS2, CLP1,
POMP, ARMCX6, TOMM22, ITGB1BP1, ITGA5, GLE1, KCNT1, KIF14, MIR7-3HG, RPUSD3, SEC23B, NCOR1, AP1AR, ERLIN2, AQP11, ZNF480, MAPT, TM7SF2, PSMB7, RAB11FIP2, NISCH, NOP2, HBS1L, NEURL3, HLF,
IARS2, PSMD1, NDUFB7, TUBB2A, UPF1, SPATA24, CTU2, CHMP2B, ZNF180, ERRFI1, TPCN2, PIGG, ABHD4, NAPB, TESK2, TSEN15, UBXN10, AK9, PA2G4, OSBPL3, SASS6, OLMALINC, HSDL1, ARL6IP1, XK,
SLX9, EMC8, AGBL2, MARCHF6, HMGN3, H4C5, BRCA1, TBC1D2B, SLC19A2, RAB32, MIR4664, TK1, VPS41, AKAP1, H4C1, HEPH, CLTB, DIXDC1, FAM168B, POLR3H, SCO1, CALB2, CIRSR, DLST, EIF3I,
C2CD4B, DCAF4L2, RPS8, NFS1, GTF3C5, NPHP1, RAB11B, GSTM4, TNRC6A, COX4I1, KLF5, DFFA, DHX57, ZNF410, SMPD2, ALAD, RCE1, NUDCD1, ZNF576, SPATA4, TMEM123, PSMC5, ADPRH, PRDM2, ZNF333,
POGLUT2, KDM2A, GSEC, TVP23B, MPZL1, AASDHPPT, LYPLA2, FYRD1, ZNF354A, ERLIN1, RPP40, PHPT1, FARP2, PPIL3, SMIM11, KIF11, DSTYK, PIGL, RRN3, FTX, UCHL5, ZNF324B, SS18L2, YTHDF3, ATF6,
EGF, SLC19A1, FUNDC1, VPS50, PIAS3, RBM45, COG3, KIF5A, SEPTIN8, URM1, PCOLCE, CD37, NME3, ZNF785, CMC1, ZNF746, DHDDS, PISD, SBDS, SOCS4, MANEA, EEFSEC, MMACHC, AKAP17A, TAPBPL,
P4HA2, PSMC1, CAPG, MIR4736, SUCLA2, SNX19, ZNF300P1, LACTB, PSTPIP2, IFNAR2, DYM, ACTL8, SRP68, MIEF1, STX12, ASNSD1, INPP5B, SNRNP48, MBD2, ORAI1, MARCKSL1, UQCRC2, GBGT1, PI4KB, DSTN,
DUS4L, PGK1, OSBPL7, H2BC9, POLR2J4, NEIL3, MIX23, TEX19, WHAMMP3, ZNF343, TINF2, SRPRA, VMP1, ORMDL3, WDR7, NSMF, EIF2S2, TFDP1, LRATD2, MIR3178, RFX1, LYZ, TTC31, OTUD7B, FABP5,
XTBD1, MT1X, BTG3, MLF2, POLR2C, ZNF91, APIP, SNX8, RNF144A, CLGN, RNF223, CENPW, TBC1D9B, ZNF48, ZNF20, ABTB2, S100A1, BOD1L1, HTT, NET1, PXK, HOXC9, ESPN, DNAJB9, RIMS3,
UBAP2L, DHRS11, HLX, ORC3, PLA2G15, TBCEL, MAGT1, NUDT17, ARL2, NOC4L, MIA3, GATB, ZNF44, TRNP1, ZNF329, ERCC6, NUMB, MS4A13, FNTA, DEPDC4, GPD1L, AURKB, BAGE2, HYCC1, BIN3,
ANXA6, LINGO1, APPL2, GMEB2, COMMD10, MTFR1L, TMEM100, CCDC121, TGFBR1, SGSM2, UBR4, MED1, POLR3F, MZT2B, KRTCAP2, MFAP1, CEBPA, CAD, MTERF1, ZBTB4, PKNOX1, ZNF611, MIR658, TCN2, GYPA,
TMEM120A, TAF1A, MIR1322, VAT1, TICAM2, SNAR-H, JAK1, FOXN2, UBA52, ACE, AMDHD2, WBP11, AP2A2, SBF2, KBTBD7, BCL2L2-PABPN1, AIMP2, YJU2B, ATOSB, ZNF843, COX16, TXN2, CERT1, PCYOX1L, ZMAT2,
PGPEP1, SYNPO2, CHCHD7, MBNL2, GPS2, SERINC3, TRNAU1AP, RAD51D, LSM1, FN1, MRI1, FLNC, TTC28, KLHL2, SPG7, TFAM, CDR2, ETV3, CBX1, AFAP1-AS1, E2F7, SORT1, NKIRAS2, BRD3OS, AK3,
TRMT10C, SPINK4, CDC6, ANAPC1, DCAKD, RHPN2, NUFIP1, QSER1, RAD9A, RBM17, VAC14, SUOX, NDUFAB1, BDH2, NEK2, COPS9, SMAD5, PNRC1, PM20D1, PIGM, H1-3, ARL13B, BBS1, PRC1, SMOX,
ZNF222, RPS6KB2, RMRP, CSRP2, SNAR-D, DCLRE1C, PLEKHM3, PFDN1, RWDD3, CHCHD1, PAPOLA, TPP1, LPIN1, OSGEP, TMEM117, TUBAL3, SNRNP27, FBXL3, CES2, TGM2, KCTD12, IKBKB, NEFH, SUV39H1, SULT1A2,
AGGF1, YTHDC2, RUFY2, ATP6V0A1, USP53, PODNL1, SNORA50C, CYB5R4, ESCO1, MIS18A, CYB5A, PRKN, TMEM94, VPS13D, UVRAG, ABCA8, MCRS1, CEP126, CD47, SERHL2, GEMIN2, MYEOV, NEU3, YIPF1, ZFP41,
CAPN5, HLA-E, TSR2, SLC25A22, CWF19L1, B3GNT2, DRC2, ZNF37BP, CDKN1C, BRAP, CYP2S1, WDSUB1, SLC38A10, SPATA13, ZNF783, MNS1, PYGL, HSPE1, SDHAF1, SDAD1, CD69, ACSF3, TSHZ1, PILRB, MAGEC1,
MRPL37, DHRS2, CPTP, DTWD2, MOCS1, TESMIN, NDN, ZNF491, RPLP0, LNX1, NEUROD4, UQCRC1, SORBS1, NELFA, NXT1, PIGC, IL17RB, SGTA, CXCR4, SERINC5, ZMAT1, RNF20, SERGEF, SP100, SYAP1,
ST3GAL3, SYS1, TRIM56, CPT1A, QRSL1, RPS16, ARL2-SNX15, RANBP2, INO80, ANGPTL4, ZNF626, GAK, RBM15B, SMU1, BORCS8, DUSP5, SLC25A30, VANGL1, BAGE5, ATAD1, ZNF674, H4C4, ST7-OT4, BNIP3, ZNF841,
PPFIA1, KIF23, HNRNPUL1, BRD9, TPR, ALAS1, ZNF41, PIAS2, DDX20, PCDH18, PFAS, FBF1, PLOD1, SNRPF, DEK, NENF, RBM41, TCIRG1, MMP17, CRISPLD2, HTR7P1, PACS1, YPEL1, CTNND1, ZNF461,
SNF8, KCNK1, EBPL, STX11, MIPEP, IQGAP3, TERF2, PPP1R16B, EIF2B3, RAD18, TRAPPC2L, YIF1A, IER5L, TMED7-TICAM2, ZNG1C, E2F5, KCTD19, LIN52, SNAR-G1, FBXL15, SRRM3, COA7, KPNB1, ELOA, HES1,
ZNF771, ZNF169, LHPP, BAG5, NANOS1, PNO1, SPRY1, NFRKB, SMG7-AS1, MSX1, ZNF324, GADD45G, MMP11, SMAGP, PSMC6, PIK3CA, EXOC5, CABIN1, GNG10, CCDC77, CCNT2, CCDC136, NES, ARMC3, MED31,
ZNF681, CCDC87, FIZ1, SLC71A2, NDUFB5, DROSHA, CDC37, MREG, ARHGAP15, NUDT1, IFT22, CSKMT, SHKBP1, ZNF879, NFYB, MRPS27, MED25, PTAR1, RPL19, BARD1, ARSK, PTMA, MC1R, ABHD14A, TMEM64,
STAG3L4, MIR148A, TRPM4, TAF9B, RNF182, SNAR-G2, MCEE, RPL18, BSN-DT, DCTPP1, RND1, D2HGDH, DCP2, COPS5, CD33, FOXO1, TXNL1, UBE2N, UTP20, EIPR1, PGAP3, SCAMP2, FAM86DP, SAP30BP, TSPYL6,
LRRC8E, ZNF552, ACY1, TASP1, ZFYVE9, PVT1, DTYMK, IGSF3, FAM86HP, SLC35B3, DNMBP, MAP2K7, ETHE1, CHMP4B, RAD21L1, NOC3L, YJU2, ARB2A, PLEKHA1, ZBTB17, SHPRH, ZNF300, MRPS11, ZNF397, GPD1,
MRPS7, CCT6A3P, RPL7L1, ZNF696, AKAP10, H3C7, MTG2, G0S2, BRD3, TTF1, MED18, IFT56, RAMAC, ALG10B, RELT, ZNF202, POLDIP2, AZIN2, POR, MRPL58, PRKCA, MED12, TENT2, SIX1, HSPA5,
ZNF350, CHPF2, PITPNM1, TSPAN15, GMPPB, CLIC4, TRAP1, ZNF43, ZNF837, NOP53, FGGY, STK11IP, SCRN3, LRRC59, NUP50, ZNF774, SMG8, OCRL, FAM53A, NMD3, ZNF23, ARL2BP, TXNL4A, SLTM, ARPC5,
PRTFDC1, UBASH3A, AIDA, GPR157, GPR37L1, CCDC28B, FBXL6, HARS1, LEKR1, ANGEL1, MAP1S, TCTA, RAB24, ARC, MRPS21, KCTD5, TGFB1, TMEM150A, AHNAK2, SEC24A, NTPCR, MRM2, CYBA, SLC35B2, GNG3,
GPS1, EIF2B4, ZNF429, DNAJA3, MBTPS1, ARL8A, PCNX1, PRDX2, SPRYD4, DYNLL1, UTP3, ZNF671, MAML2, TMEM126A, GCNT2, CCDC34, STAT2, CTNNBL1, SLC60A2, KCTD18, AMACR, NDE1, ELOVL1, HSP90AA1, SKA3,
MRPS12, ZNF765, ST8SIA4, MPP3, DENND10P1, RPGR, GFER, SAT1, GDAP2, CDAN1, NEIL2, BIVM, BEX2, BAGE4, TMEM185B, SLC49A4, NME6, RHBDF2, PML, EIF4E2, TALDO1, INPPL1, MIR3190, CCDC159, L3MBTL2,
XPNPEP1, FBXL20, TSPAN13, HEATR5A, BLOC1S5-TXNDC5, MRPL20, DECR2, ZNF451, HSBP1, BEND6, ECHDC1, ZFYVE26, FLVCR1, SPTSSA, MARS2, VTRNA1-3, TUBA1A, DHRS1, ATP6V1F, CYLD, MAST1, EDC3, H2AZ2, MSRB1, BMI1,
SPOPL, RPL35A, UBR2, ANKLE1, BAGE, ZNF702P, NPM3, SCARB2, MIPOL1, PLAGL2, TRMT10B, LYRM4, NXF1, CBFA2T3, CR2, DENND4B, MED27, ABHD2, CALR3, SGO2, SCARNA13, SUMO3, ZNF587, BCAT2, GTF2F2,
CRACR2B, TM2D2, APOE, APLN, LIMS1, POLR1H, LIG1, DNAJB1, ZNF251, PABPC4, XYLT2, PSMG1, BPNT1, GIT2, WFDC3, SPRED2, GLA, LDAF1, PNKP, MYH10, UTP15, SPATA20, RHOB, RPL23AP7, SNRPD3,
PKN3, RBM33, LRSAM1, CCDC86, POGZ, PPM1J, NAA11, HSD17B7P2, NOSIP, HIF1AN, MARK3, GLIPR2, ZNF519, NLRX1, NUBPL, MRPL15, RPL36AL, LTN1, RILPL2, KLF4, ZNF770, APOBEC3B, HM13, RCBTB1, ALOX5,
PRR16, ZRSR2, ZNF658, KAT2A, ZNF778, FHL3, ZNF563, ADIPOR2, ANKRD34A, HELB, SPIDR, NVL, KIF9, ATRIP, HARS2, MED21, ARMC10, OSBPL5, POLE4, PIGY, AP1S1, UBE2D4, HMGCL, CPSF2, PPIL2,
METTL17, VPS13B, RGS16, TBC1D23, TYW2, SAXO6, ARMCX3, RECQL, GRINA, NOM1, FNBP1L, THSD1P1, COA3, EP400, SLC35A3, VRK3, RBBP9, ZSCAN21, LUZP1, SUMO2, SLC30A3, SETD6, MAGEA1, NDUFA13, MIR3928,
BBX, PTRH2, KLHL24, RASSF5, EFCAB11, SLC35G2, MIR1181, ABHD11, KIF4A, SRPK1, ZBTB44, RETREG3, H1-4, ECHDC3, BAIAP2, ZNF761, LYN, E2F4, ZNF554, SELENOK, MAGEA12, TIMM10B, PIGA, PAK1IP1, PARS2,
RPE, MIR3945, THAP2, UBE2U, IMPDH1, GYPE, HBA1, KRT8, ZNF510, ARMC8, PRPF8, TCTN1, VPS8, GPX4, NOL10, KLC4, DOLPP1, STAM, NDOR1, CLSTN3, MCM8, POLR1E, ACVR2B, DENND10, CCNT1,
BRMS1, PPP1R2, ZNF592, CSRNP2, WASHC5, ZNF484, GABARAP, NCAM2, PIAS1, RPL17, TOR1A, ZNF347, SEC23A, PIK3R4, RPSA2, COPS4, ACBD4, SLC52A2, PLEKHM1P1, PLAU, PEX12, ZNF280A, GTF2A1, SF3B1, RBM34,
NFATC2IP, WDR73, SELENOO, HEXA, KLHL17, BLOC1S5, RARS1, POLQ, RPN1, DYNC2LI1, LIPH, ERO1B, ZNF502, SCNM1, SLC25A43, RRAD, SEMA6C, SPSB1, ALDH1A2, ERMN, STIMATE-MUSTN1, HELQ, WASF1, STK16, RAB28,
TGFB2, NPRL2, SLC12A6, CCDC80, SIRT6, GNRHR2, INTS5, LRATD1, SELENBP1, ITPR2, ERN1, TMBIM1, H4C3, RTTN, TRAPPC8, SRP14, GET1, RRP36, CAMK2G, UBA1, ZC2HC1A, CCNK, ZNF426, GLI4, GALE,
TMEM161A, SAAL1, DHX37, UBALD1, RIDA

Experiment (factor, cell type, genome): TBP K562 HG19
